Organism: Homo sapiens
Source: DisGeNET, all sources
Class: Congenital Abnormality

Score 0.1 to 0.3 (11):
- COL2A1 (collagen type II alpha 1 chain)
- COL11A2 (collagen type XI alpha 2 chain)
- NEK1 (NIMA related kinase 1)
- SON (SON DNA and RNA binding protein)
- UBB (ubiquitin B)
- KMT2D (lysine methyltransferase 2D)
- TP63 (tumor protein p63)
- POLR3A (RNA polymerase III subunit A)
- KCNK9 (potassium two pore domain channel subfamily K member 9)
- GRHL3 (grainyhead like transcription factor 3)
- STAC3 (SH3 and cysteine rich domain 3)

Disease: Submucous cleft soft palate
UMLS: C4023175
